GO term: structural molecule activity conferring elasticity
Species: Bos taurus
Database: Gene Ontology annotations
Description: The action of a molecule that contributes to the structural integrity of a complex or assembly within or outside a cell, providing elasticity and recoiling.
Identifier: GO:0097493
Parent terms: is a structural molecule activity
Child terms with annotated genes: extracellular matrix constituent conferring elasticity (2)
Aspect: molecular function
Evidence codes: IEA electronic annotation

Genes annotated directly (1):
- AHNAK (AHNAK nucleoprotein): enables, IEA

Further genes annotated to more specific terms (2):
- EMILIN1 (elastin microfibril interfacer 1)
- ELN (elastin)
